negative regulation of telomere maintenance
Sus scrofa, Gene Ontology annotations

Any process that stops, prevents, or reduces the frequency, rate or extent of a process that affects and monitors the activity of telomeric proteins and the length of telomeric DNA.

Identifier: GO:0032205
Synonyms: down regulation of telomere maintenance; down-regulation of telomere maintenance; downregulation of telomere maintenance
Parent terms: is a regulation of telomere maintenance; is a negative regulation of DNA metabolic process; is a negative regulation of chromosome organization
Regulates: negatively regulates telomere maintenance
Child terms with annotated genes: negative regulation of telomere maintenance via recombination (1); negative regulation of telomere capping (7); negative regulation of telomere maintenance via telomere lengthening (18); negative regulation of telomere maintenance in response to DNA damage (4); negative regulation of telomeric loop disassembly (2)
Aspect: biological process
Evidence codes: IEA electronic annotation

Genes annotated directly: involved in, IEA (4):
- ERCC1 (ERCC excision repair 1, endonuclease non-catalytic subunit)
- ERCC4 (ERCC excision repair 4, endonuclease catalytic subunit)
- TERF2 (telomeric repeat binding factor 2)
- TERF2IP (TERF2 interacting protein)

Further genes annotated to more specific terms (21):
- ACD (ACD shelterin complex subunit and telomerase recruitment factor)
- ATM (ATM serine/threonine kinase)
- CTC1 (CST telomere replication complex component 1)
- DCP2 (decapping mRNA 2)
- GNL3L (G protein nucleolar 3 like)
- HNRNPA1 (heterogeneous nuclear ribonucleoprotein A1)
- LOC102165761 (heterogeneous nuclear ribonucleoprotein U)
- NAT10 (N-acetyltransferase 10)
- PIF1 (PIF1 5'-to-3' DNA helicase)
- POT1 (protection of telomeres 1)
- RAD50 (RAD50 double strand break repair protein)
- RTEL1 (regulator of telomere elongation helicase 1)
- SLX4 (SLX4 structure-specific endonuclease subunit)
- SMG6 (SMG6 nonsense mediated mRNA decay factor)
- STN1 (STN1 subunit of CST complex)
- TEN1 (TEN1 subunit of CST complex)
- TERF1 (telomeric repeat binding factor 1)
- TINF2 (TERF1 interacting nuclear factor 2)
- TNKS (tankyrase)
- TNKS2 (tankyrase 2)
- XRCC1 (X-ray repair cross complementing 1)
